# Glioma Invasion Signaling

Organism: Homo sapiens
Source: Enrichr library Elsevier Pathway Collection
Set type: genes taking part in a curated pathway
Resource: http://www.transgene.ru/disease-pathways/

Genes (75):
- ADAM10 (ADAM metallopeptidase domain 10)
- ADAM17 (ADAM metallopeptidase domain 17)
- AKT1 (AKT serine/threonine kinase 1)
- ANGPT1 (angiopoietin 1)
- AXL (AXL receptor tyrosine kinase)
- CD44 (CD44 molecule (IN blood group))
- CFL1 (cofilin 1)
- COL11A1 (collagen type XI alpha 1 chain)
- COL2A1 (collagen type II alpha 1 chain)
- COL3A1 (collagen type III alpha 1 chain)
- COL5A2 (collagen type V alpha 2 chain)
- DDR1 (discoidin domain receptor tyrosine kinase 1)
- EFNA1 (ephrin A1)
- EFNB2 (ephrin B2)
- EGF (epidermal growth factor)
- EGFR (epidermal growth factor receptor)
- EPHA2 (EPH receptor A2)
- EPHA4 (EPH receptor A4)
- EPHB2 (EPH receptor B2)
- ERBB2 (erb-b2 receptor tyrosine kinase 2)
- F2R (coagulation factor II thrombin receptor)
- FGF2 (fibroblast growth factor 2)
- FGFR1 (fibroblast growth factor receptor 1)
- FOS (Fos proto-oncogene, AP-1 transcription factor subunit)
- FYN (FYN proto-oncogene, Src family tyrosine kinase)
- GAS6 (growth arrest specific 6)
- GNA12 (G protein subunit alpha 12)
- GNA13 (G protein subunit alpha 13)
- GNAQ (G protein subunit alpha q)
- GRB2 (growth factor receptor bound protein 2)
- HGF (hepatocyte growth factor)
- HMMR (hyaluronan mediated motility receptor)
- IGF1 (insulin like growth factor 1)
- IGF1R (insulin like growth factor 1 receptor)
- JAK1 (Janus kinase 1)
- JUN (Jun proto-oncogene, AP-1 transcription factor subunit)
- LIMK1 (LIM domain kinase 1)
- LIMK2 (LIM domain kinase 2)
- MAP2K3 (mitogen-activated protein kinase kinase 3)
- MAP2K4 (mitogen-activated protein kinase kinase 4)
- MAP2K6 (mitogen-activated protein kinase kinase 6)
- MAP2K7 (mitogen-activated protein kinase kinase 7)
- MAP3K1 (mitogen-activated protein kinase kinase kinase 1)
- MAPK10 (mitogen-activated protein kinase 10)
- MAPK14 (mitogen-activated protein kinase 14)
- MAPK8 (mitogen-activated protein kinase 8)
- MAPK9 (mitogen-activated protein kinase 9)
- MET (MET proto-oncogene, receptor tyrosine kinase)
- MMP1 (matrix metallopeptidase 1)
- MMP14 (matrix metallopeptidase 14)
- MMP2 (matrix metallopeptidase 2)
- MMP3 (matrix metallopeptidase 3)
- MMP9 (matrix metallopeptidase 9)
- PDGFA (platelet derived growth factor subunit A)
- PDGFB (platelet derived growth factor subunit B)
- PDGFRA (platelet derived growth factor receptor alpha)
- PDGFRB (platelet derived growth factor receptor beta)
- PDPK1 (3-phosphoinositide dependent protein kinase 1)
- PLAU (plasminogen activator, urokinase)
- PLAUR (plasminogen activator, urokinase receptor)
- PLG (plasminogen)
- PTK2 (protein tyrosine kinase 2)
- PXN (paxillin)
- RAF1 (Raf-1 proto-oncogene, serine/threonine kinase)
- RHOA (ras homolog family member A)
- ROCK1 (Rho associated coiled-coil containing protein kinase 1)
- SHC1 (SHC adaptor protein 1)
- SOS1 (SOS Ras/Rac guanine nucleotide exchange factor 1)
- TEK (TEK receptor tyrosine kinase)
- TGFA (transforming growth factor alpha)
- TLN1 (talin 1)
- TYK2 (tyrosine kinase 2)
- VAV2 (vav guanine nucleotide exchange factor 2)
- VCL (vinculin)
- VTN (vitronectin)
